Dystonias, Sporadic
Homo sapiens, DisGeNET, curated associations

UMLS: C0752206
Class: Disease or Syndrome

Associated genes (7):
- TOR1A (torsin family 1 member A): score 0.32; CTD; 1 papers
- GNAL (G protein subunit alpha L): score 0.32; CTD; 1 papers
- GLRA1 (glycine receptor alpha 1): score 0.30; CTD; 1 papers
- ALDH5A1 (aldehyde dehydrogenase 5 family member A1): score 0.30; CTD; 1 papers
- PRKRA (protein activator of interferon induced protein kinase EIF2AK2): score 0.30; CTD; 1 papers
- KMT2B (lysine methyltransferase 2B): score 0.30; CTD; 0 papers
- THAP1 (THAP domain containing 1): score 0.30; CTD; 1 papers
